Organism: Homo sapiens
Source: Harmonizome dataset CCLE Cell Line Gene CNV Profiles
Set type: cell line
Association: gene-cell line associations by copy number variation of gene across cell lines
Measurement: copy number variation by microarray

High copy number (800):
ACSM2A, OR4F17, GBE1, LOC100506990, LANCL1, CPS1, MIR519B, MMADHC, DEFB4B, NKX3-1, NKX2-6, NEFL, NEFM, STC1, ADRA1A, BNIP3L, PNMA2, PPP2R2A, DPYSL2, KCTD9, DOCK5, CDCA2, FZD3, ESCO2, PBK,
MIR4288, GNRH1, FBXO16, SPECC1L, EBF2, INTS9, EXTL3, ADAM7, ADAMDEC1, HMBOX1, TUSC3, MIR4287, SCARA5, PNOC, NUGGC, ZNF395, ELP3, CHRNA2, SCARA3, TEX15, PURG, DUSP4, MIR3148, SARAF, CCDC25,
DCTN6, STMN4, TRIM35, MIR3622A, MIR3622B, SMIM18, GTF2E2, MSR1, MBOAT4, LEPROTL1, PTK2B, UBXN8, PPP2CB, GSR, KIF13B, FGF7P6, LINC02209, AQP7P1, CLU, USP17L3, WRN, RBPMS-AS1, MIR383, PTGER4P2-CDK2AP2P2, FAM27B,
PRKACG, TMEM252, FXN, MIR598, PABIR1, MIR1322, RBPMS, LOC642236, USP17L8, ENTPD4, SEC22A, R3HCC1, TNFRSF10A-DT, MAP1LC3B, PDIA5, C16orf95, LINC00589, FBXO31, HACD2, MYLK-AS1, ADCY5, ANKRD20A1, MIR204, PINX1, PRSS55,
PGM5-AS1, MAF, SORBS3, C8orf58, BIN3-IT1, PDLIM2, EGR3, CCAR2, BIN3, CIBAR2, LOC400548, BANCR, LOC727710, LINC00311, MIR5093, TNFRSF10A, TNFRSF10B, BANP, CFAP95-DT, SMC5-DT, CFAP95, PTAR1, TMEM38B, C8orf74, LOC100507156,
LOXL2, CHMP7, MAMDC2-AS1, KLHDC4, SLC7A5, JPH3, LINC01239, CA5A, MYLK, ZNF462, SMC2, FAM74A4, PEBP4, SFTPC, REEP4, LGI3, RP1L1, BMP1, RHOBTB2, MIR5189, ZFPM1, CCDC14, ROPN1, CEMIP2, MIR3182,
C9orf57, ZDHHC7, MAMDC2, ENTREP1, GDA, TNFRSF10D, C9orf152, UMPS, KIAA0513, SOX7, TNFRSF10C, LOC286059, LOC254896, MIR5002, PALM2AKAP2, TAL2, FKTN, IL17C, MVD, CYBA, DYNLRB2, SMC5, KLF9, OR13C8, OR13C4,
OR13C3, OR13F1, DOK2, LOC286114, ZCCHC14, GFRA2, LOC100287036, PIWIL2, CYLC2, PHYHIP, POLR3D, MIR320A, NUDT18, HR, ZNF469, LOC100132352, OR13D1, TRIM32, LOC286367, NIPSNAP3A, NIPSNAP3B, OR13C9, NUP210P1, PGM5, RAD23B,
MUC13, KLF4, ABHD17B, PABPC1P2, WHRN, EPHX2, ALG1L1P, FAM86JP, ATP6V1G1, ZEB2-AS1, CRISPLD2, C9orf85, TXNDC8, SLC39A14, MIR32, ABITRAM, TXNRD3, C3orf22, CTNNAL1, CHST13, UROC1, ZFAND5, CFAP100, ZXDC, COX4I1,
FOXF1, MIR1910, CLMB, NRG1-IT3, FENDRR, ARL5A, GINS2, XPO7, GSE1, PTPN3, RNF166, PABPN1L, SNAI3, SNAI3-AS1, SLC35G5, ADAM28, KLHL36, TRAPPC2L, MTHFSD, FOXL1, FOXC2, FLJ30679, GATA4, COTL1, HSBP1,
CDT1, APRT, MIR4722, CTU2, GALNS, KLF15, TMEM268, IFNW1, IFNA4, TRPM3, IFNA7, IFNA21, IFNA14, HSD17B2, ARHGAP15, IFNA17, BLK, AMBP, KIF12, MIR31, ZNF618, DNAAF1, HSDL1, ACTL7B, ACTL7A,
OSGIN1, USP10, FHIP2B, IFNE, ELP1, ALDH1L1-AS1, ALDH1L1, SLC41A3, NPM2, LOC100129617, MIR548I1, AKNA, FGF17, MSRA, RASEF, IFNA5, ITGB5, MIR455, FSD1L, IFNA6, KLHL9, MTMR9, IFNA1, IFNA2, IFNA13,
FRRS1L, TMEM245, TXN, CTSB, NEIL2, DEFB134, IFNA8, EMC8, LOC146513, LINC00917, PIEZO1, ALDH1L1-AS2, ASTN2-AS1, TMC1, RFK, RPSAP9, CACNB4, TNFSF8, KALRN, FDFT1, DEFB135, LINC00474, EPB41L4B, TDH, NUTM2G,
ALDH1A1, MEAK7, RND3, IFNB1, INTS10, LPL, ATP6V1B2, TGFBR1, C9orf153, SEC61B, ALG2, DEFB136, IFNA22P, ACVR2A, ORM2, KYNU, TNC, ORC4, LOC100505478, WFDC1, IFNA16, COL15A1, KCNG4, SDR42E1, RAB7A,
LINC00304, LOC400558, DMTN, ANP32B, ACSF3, LZTS1, MBTPS1, TAF1C, NECAB2, ADAD2, CBFA2T3, CHCHD6, MIR548AU, TUT7, ISCA1, MPHOSPH6, LINC00208, STAM2, TLE4, MUSK, LZTS1-AS1, TEX41, MLYCD, PLXNA1, MIR5092,
RNF20, PPP3R2, HEG1, SLC12A8, COL27A1, NMRK1, TNFSF15, ABTB1, PODXL2, MCM2, TPRA1, OSTF1, PIK3CA, OSBPL11, SPATA2L, SLC31A2, FKBP15, TDRD7, TMOD1, FAM167A-AS1, FAM167A, LOC286359, DELEC1, ATP2C2, UBQLN1,
FOXB2, GALNT12, LOC653712, IDNK, SLC22A31, CDH15, CFAP92, ACAD9, GP9, EFCC1, RAB43, CNBP, ABCA1, IFNA10, PRPF40A, SEC61A1, C9orf40, CARNMT1, TLE1, LOC90246, HEMGN, TRMO, PSAT1, TRIM14, NANS,
SLC38A8, FOXE1, HACD4, PIP5K1B, NCBP1, XPA, ZNF778, ZNF510, PGAP4, SVEP1, ROPN1B, VPS13A-AS1, GCNT1, NAT2, SLC71A3P, ZFP37, RHO, H1-8, EFCAB12, MBD4, IFT122, SPATA33, CHMP1A, CDK10, SPAG11A,
ZNF148, RIF1, TNFAIP6, MIR4773-2, MIR4773-1, GRIN3A, TRH, NAT1, PCA3, ALAD, HDHD3, POLE3, IRF8, TMCC1-DT, MIR4720, LOC441454, BSPRY, PRPF4, RNF183, NEB, RGS3, C9orf43, MGLL, AGTPBP1, LOC100128993,
VPS13A, WDR31, SNX4, PAPPA, FAM66E, RORB, TSTD2, SLC18A1, CTSV, ANKS6, GAS2L1P2, DNAJB8-AS1, GATA2, DNAJB8, CAVIN4, TMEFF1, GAN, CCDC180, PGM5P2, CDC26, NMI, RBM43, SLC31A1, LOC440173, LINC02872,
GAS1, LOC494127, LOC100506834, PRUNE2, MSANTD3, FAM90A10, H1-10-AS1, H1-10, COPG1, HMCES, ZEB2, FAM90A7, ZNF189, ALDOB, MRPL50, BAAT, ISY1, ISY1-RAB43, RUVBL1, RPN1, PPP3CC, LINC01565, IGFBPL1, ALDH1B1, SPATA31D4,
SPATA31D3, SPATA31D1, SPATA31D5P, ANKRD18A, FAM201A, DPEP1, DAPK1, GNA14, CTSL3P, CTSL, HABP4, SNORA7B, RPL32P3, ZNG1F, FOXD4L6, CENPN, ATMIN, C16orf46, GCSH, GOLM1, TRPM6, ZNF782, LOC100132781, PLXND1, STX17,
ERP44, SNORD68, SPG7, KBTBD12, EEFSEC, CPNE7, TBC1D2, RPL13, ELAVL2, VPS9D1-AS1, VPS9D1, CORO2A, LOC100499484, SUGT1P4-STRA6LP-CCDC180, SLC46A2, LOC440896, MSANTD3-TMEFF1, RMI1, MIR7-1, HNRNPK, QNG1, TEX10, SPIRE2, ARL6IP6, TOMM5,
URAHP, LINC01501, GAS8-AS1, DIRAS2, PRDM7, DBNDD1, DEFB4A, GKAP1, BCO1, HCN1, STX17-AS1, LOC441455, PRXL2C, PLPPR1, CMC2, CSGALNACT1, SPIN1, FRMD3, FAM95C, CNTNAP3, CDC14B, FOCAD, ZNF367, SH2D4A, PLCG2,
IER5L, CTSLP8, LOC392364, SPATA31E1, SH3GLB2, NAA35, CRAT, DOLPP1, MIGA2, PTPA, C9orf50, ASB6, NTMT1, SLC28A3, OR13C5, LOC389765, PCSK5, BRINP1, MIR4290, LOC286370, FLJ20518, LOC100506422, S1PR3, MIR4289, NXNL2,
LOC286238, ANKRD11, TMCC1, FAM225B, ANXA1, FAM225A, LOC158434, ASAH1, ZNF276, MIR876, SLC35D2, AFG3L1P, HSD17B3, HSDL2, EXOSC3, SPATA31C2, FRMPD1, PLAA, SECISBP2, MIR3153, CKS2, CDK20, OR2K2, SHC3, NFIL3,
LRRC19, MIR3910-1, MIR3910-2, CDH13, QTMAN, IARS1, LINC00963, ANKRD20A4P, FANCA, SHB, CEP78, LOC100129316, UNQ6494, C9orf78, TOR1B, TOR1A, LINC00092, INIP, DCAF10, FNBP1, DOLK, NUP188, RAB14, LOC100507346, PKD1L2,
LINC02913, AUH, TEK, LINC00475, LOC100128076, GABBR2, C5, SPTLC1, TCF25, LOC158435, SLC25A51, FMNL2, GNG10, SNX30, CENPBD1P, SNORA84, MIR3651, LOC100144595, DNAJC25, DNAJC25-GNG10, ZNF483, LRRC37A5P, MC1R, SAXO1, TRMT10B,
NOL8, NCS1, ZBTB5, DRC4, GADD45G, NTRK2, LOC100272217, KIAA1958, ASS1, MIR873, IFT74, PTGES, OMD, MIR4473, TLR4, NR4A2, MIR491, GPR107, MIR4474, PRRX2, GRHPR, TUSC1, MIR147A, SEMA4D, PCM1,
STOM, GSN, EQTN, ERCC6L2-AS1, CNTRL, RRAGA, FBXW2, LOC100288842, PSMD5, LRRC8A, PHYHD1, ENDOG, SPOUT1, LOC100506100, ZER1, ZDHHC12, SCARNA8, TBC1D13, CUTALP, MLLT3, PHF19, REXO6P, SET, PKN3, KCNJ3,
SNORA70C, TUBB3, PTGR1, INVS, OR13C2, RPS6, ECPAS, ACER2, GPD2, OR4F21, KIF5C, EPC2, SUSD1, EXOSC2, NR4A3, PRDM12, MIR4670, RNF122, LYPD6B, AKR1C6P, DYNC2I2, SPTAN1, HAUS6, PLIN2, OR1L4,
PSD3, OR1Q1, OR1L3, OR1B1, PTGS1, MEGF9, MRRF, TRAF1, GGTA1P, RPRM, CDK5RAP2, MIR4668, ERCC6L2, DUSP26, MIR3152, IFNK, C9orf72, GLE1, KYAT1, LOC100128361, ANKRD19P, BICD2, IPPK, SLC7A2, EBLN3P

Low copy number (560):
LOC729506, EXOC1, GFPT1, SLC6A11, SLIT2, PALLD, CACNA1I, C6orf118, ARHGEF34P, OR2A7, SLC39A6, ELP2, AADAC, PPA2, WSB1, MICAL2, PDCD6IPP2, MIR4522, GOLGA6L7, RAI1, ARHGEF5, CYP4F12, TPPP, MYO5B, LYPD6,
FIRRE, LHFPL1, FHIT, LYNX1, LY6D, RSRC1, FAM161A, CCT4, MIR5192, SNTG2, PAX4, ARF5, FSCN3, GCC1, LRRC4, SND1-IT1, SNORA70B, AHSA2P, MIR129-1, MIR593, ZNF800, MIR592, ERC2, RAB1A, LGALSL,
MIR4434, SLC1A4, LOC339807, B3GNT2, TMEM17, XPO1, LOC339803, DEMA1, SANBR, PEX13, ETAA1, LOC644838, C1D, MEIS1-AS3, FBXO48, SERTAD2, LOC400958, CEP68, MOCOS, REL-DT, REL, PAPOLG, PUS10, L3MBTL4, SND1,
RRP7BP, PLEK, MIR4778, PNO1, CNRIP1, APLF, LMTK1, SNORD92, SNORD53, WDR43, LOC100132215, OTX1, BCL11A, CFAP36, MIR4432, UGP2, MDH1, LOC100506085, PELI1, AFTPH, ACTR2, USP34, DNAAF10, SERHL2, PPP3R1,
CD300C, FANCL, CLIP4, ARHGEF35, PCARE, TRMT61B, SPDYA, DBIL5P2, PPP4R3B, MIR217, MIR216B, MIR216A, MIR3682, COMMD1, FGF14, ZDHHC11, LOC100505716, SORCS2, NETO1, MEIS1, PPP1CB, PNPT1, PRORSD1P, VPS54, EHBP1,
LOC440704, GPR75, SLC6A18, SLC6A19, RPL23AP32, RPS27A, CLHC1, MTRR, FASTKD3, VRK2, LPAR1, RET, MIR4457, CLPTM1L, LINC00309, EFEMP1, ERLEC1, CCDC88A, ASB3, PLB1, FOSL2, UBE2QL1, LINC01018, MED10, SNX17,
EIF2B4, GTF3C2-AS1, TRIM54, UCN, SLC30A3, DNAJC5G, GCKR, MPV17, IFT172, NRBP1, ZNF513, PPM1G, FNDC4, GTF3C2, FTH1P3, KRTCAP3, EMILIN1, KHK, ABHD1, CGREF1, OST4, PRR30, TCF23, PREB, SLC5A6,
SPATA31H1, ATRAID, CIMIP2C, CIB4, CT45A1, MTIF2, LOC645166, CFAP90, YPEL5, SLC6A3, CACNA1D, CHAC2, MIR4635, GPR75-ASB3, SRD5A1, LINC02145, TENT4A, CENPA, MRPL33, CCDC121, GPN1, AGBL5, MAPRE3, TMEM214, SUPT7L,
SLC4A1AP, PSME4, BABAM2-AS1, MIR4278, SDHAP3, SLC12A7, NKD2, LOC100506688, NSUN2, SLC35F6, SELENOI, KCNK3, HADHB, SNHG18, SNORD123, TAS2R1, LINC01020, PIK3R1, TSLIG3A, RBKS, IRX1, MRPL36, IL1RAPL2, MIR558, MIR4263,
LOC442132, HADHA, GAREM2, DPYSL5, CCDC85A, ADGRF3, LINC01122, MARCHF6, CCT5, CMBL, SPRED2, LCLAT1, TOGARAM2, MYADML, LOC728613, LINC01019, ANKRD33B, RTN4, NDUFS6, MIR4277, SLIT3, LPCAT1, IGF1R, WDPCP, DRC1,
CT45A3, ZNF512, CT45A2, OTOF, ROPN1L, PTRHD1, CENPO, MIR4765, LOC100271832, IRX4, EHD3, TERT, CHPF, TMEM198, MIR3132, ICE1, MIR3131, TTLL4, CNOT9, WNT6, PRKAG3, STK36, RNF25, ASIC4, CYP27A1,
WNT10A, SLC23A3, MIR26B, DNPEP, SLC11A1, CTDSP1, VIL1, LOC100129175, LINC00608, ZNF142, GMPPA, DES, ZFAND2B, IHH, FEV, RETREG2, USP37, BCS1L, ABCB6, CFAP65, CDK5R2, SPEG, PLCD4, MIR375, CRYBA2,
TUBA4A, DNAJB2, ANKZF1, STK16, GLB1L, ATG9A, MIR153-1, RESP18, TUBA4B, PTPRN, OBSL1, NLRC4, YIPF4, INHA, SLC30A6, SPAST, DPY30, IRX2-DT, LOC375196, TMEM178A, CYP1B1, LHCGR, ATPSCKMT, DAP, STON1,
FOXN2, ITSN2, COX7A2L, LBH, PPP1R21, PTPRN2, PFN4, FKBP1B, TP53I3, SF3B6, LOC728819, MIR5009, MTA3, HAAO, OXER1, POLE, SULT6B1, CEBPZ, CEBPZOS, DYNC2LI1, CXCR1, NHEJ1, CATIP, TMBIM1, IRX2,
SRD5A2, HNRNPLL, CDKL4, THUMPD2, MIR4458, EXOC3-AS1, CXCR2, MIR4636, MIR4268, RAB10, KIF3C, SLC4A3, STK11IP, LOC100288911, KCNG3, FEZ2, FAM228A, LOC388942, LINC02898, PKDCC, MIR1301, WDCP, MFSD2B, SLC3A1, PPM1B,
SLC9A3-OT1, EXOC3, QPCT, MIR4456, SLC9A3, MATN3, LOC400940, DNAH5, SOX11, SIX3, LINC01121, SIX2, PRKD3, GPATCH11, EIF2AK2, ABCG5, LINC01126, ZFP36L2, AAMP, GPBAR1, PNKD, CNPPD1, LINC00954, TTC32, SELENOT,
GEMIN6, MORN2, DHX57, SRSF7, CXCR2P1, RUFY4, LOC100506274, RDH14, TMEM247, PIGF, ATP6V1E2, LINC01118, RHOQ, CRIPT, MCFD2, CALM2, DTNB, POMC, FAM228B, DNAJC27, NCOA1, PREPL, ADAMTS16, LAPTM4A, SILC1,
CDC42EP3, RHOB, PDCD6, AHRR, ZNF622, NDUFAF7, LRPPRC, ARPC2, GEN1, ARHGEF33, ADCY3, RAD51AP2, MSGN1, NT5C1B-RDH14, NT5C1B, ASXL2, STPG4, LINC01119, MSH6, FBXO11, VIT, BASP1-AS1, SPTBN1, LINC00487, LRRC14B,
GDF7, OSR1, MIR4757, STRN, GRASLND, APOB, IGFBP5, ABCG8, CAPN14, PLEKHH2, RPL37A, BASP1, LINC01249, ATL2, MIR4458HG, SMC6, MIR548AD, TNS1, SOCS5, MIR559, EPCAM, DNMT3A, EFR3B, UBXN2A, LOC100130744,
PLEKHG4B, BIRC6, OTULINL, LDAH, HEATR5B, IGFBP2, LOC401177, XDH, TNP1, FARSB, SOS1, LOC728730, VSNL1, PLEKHM3, TTC27, MIR4637, ANKH, PUM2, LOC645949, EML6, RSAD2, CMPK2, MOGAT1, CCDC140, PECR,
TMEM169, KCNE4, CPO, CCNYL1, FZD5, MIR4775, METTL21A, KCNK12, MYCNOS, MYCN, ZNF716, MIR2355, ATAD2B, GLIS1, OTULIN, ATIC, FN1, RNF144A, LINC01963, GUSBP10, MAP4K3, CYRIA, GALM, XRCC5, EML4,
POU6F2-AS1, SDHA, CCDC127, LINC00486, GUSB, VKORC1L1, CFAP144P1, SNORA22, CCT6A2P, SNORA15, CCT6A, PSPH, FKBP9P1, CEP72, SMARCAL1, PURPL, WDR35, SGPP2, PAX3, PRDM9, SCG2, LOC100130849, KCNS3, CREB1, LINC00174,
TTC7A, MSH2, YAE1, LOC646999, EPHA4, DNAJC27-AS1, LOC285692, ADCY2, RALA, ACSL3

Gene set: BC3C
disease: carcinoma, transitional cell (Cell Line Ontology, CLO_0001893)
